MAGEA1
Homo sapiens, Harmonizome dataset Pathway Commons Protein-Protein Interactions

melanoma antigen family A1. This gene is a member of the MAGEA gene family. The members of this family encode proteins with 50 to 80% sequence identity to each other. The promoters and first exons of the MAGEA genes show considerable variability, suggesting that the existence of this gene family enables the same function to be expressed under different transcriptional controls. The MAGEA genes are clustered at chromosomal location Xq28. They have been implicated in some hereditary disorders, such as dyskeratosis congenita. [provided by RefSeq, Jul 2008] (NCBI Entrez Gene Database, 4100)

Link: http://www.ncbi.nlm.nih.gov/gene/4100
Set type: interacting protein
Association: protein-protein associations from low-throughput or high-throughput protein-protein interaction data
Measurement: association by data aggregation

Genes (15):
EID2B, SNW1, DNM1L, TRIM31, UQCRB, NSMCE4A, SGK1, UBC, HDAC1, SH3GLB2, HLA-A, EID2, NSMCE1, EID1, EID3
